# autosomal recessive osteopetrosis 6

Organism: Xenopus tropicalis
Source: Alliance of Genome Resources disease annotations
Evidence codes: IEA electronic annotation

An osteopetrosis characterized by autosomal recessive inheritance of that has material basis in mutation in the PLEKHM1 gene on chromosome 17q21.31.

Associated genes (1):
- plekhm1 (pleckstrin homology and RUN domain containing M1): implicated via orthology, IEA based on PLEKHM1 (Hsa), Plekhm1 (Mmu)

Identifier: DOID:0110945
Synonyms: OPTB6; Osteopetrosis, Autosomal Recessive, Intermediate Form
Parent terms: is a autosomal recessive disease; is a osteopetrosis
